Gene list: myocytes-cardiac
Species: Homo sapiens
Database: Harmonizome dataset Phosphosite Textmining Biological Term Annotations
Set type: biological term
Association: protein-biological term associations by occurrence of biological term in abstracts of publications describing phosphosite on protein
Measurement: association by text-mining

Genes (201):
ABCC9, ABL1, ACACA, ACACB, ADRB2, AFAP1, AGTR1, AK7, AKT1, AKT2, ANXA2, ARHGAP5, ATF1, ATP1A1, BAD, BCAR1, CACNA1C, CACNB1, CACNB2, CALD1, CAMK2A, CAMK2D, CASQ2, CAV1, CCND3,
CDC7, CDK1, CDKN1A, CELF1, CELF2, CHUK, CORO1B, CREB1, CRYAB, CTTN, DES, EEF2, EEF2K, EGFR, EIF2B5, EIF4E, EIF4EBP1, ERBB2, FABP3, FHOD1, FOXO1, FOXO3, FXYD1, FYN, GATA4,
GIT1, GJA1, GJC1, GNB1, GRK2, GSK3A, GSK3B, H3C1, H3C14, HAS2, HCN4, HDAC2, HDAC4, HDAC5, HK2, HMGCR, HSPB1, HSPB6, IFI16, IGF1R, IKBKB, INSR, IRS1, ITGB1, ITPR2,
JAK2, JPH2, JUN, KCND2, KCND3, KCNE1, KCNE2, KCNH2, KCNJ11, KCNJ12, KCNJ8, KCNK3, KCNMA1, KCNQ1, KHSRP, KLF4, LYN, MAP2K1, MAP2K2, MAP3K5, MAP3K7, MAP4, MAPK1, MAPK14, MAPK3,
MAPK7, MAPK8, MBP, MEF2A, MEF2C, MLC1, MTOR, MYBPC3, MYL12B, MYL2, MYOCD, NEDD4L, NEU3, NFKBIA, NOL3, NOS3, PAK1, PDE4D, PDGFRB, PDHA1, PDPK1, PEA15, PEBP1, PGAP3, PIK3CG,
PKN1, PLA2G4A, PLA2G6, PLCB3, PLN, POLR2A, PPP1R12A, PPP1R12B, PPP1R14A, PPP1R1A, PPP2CA, PPP2R5D, PPP3CA, PRKAA1, PRKAA2, PRKACA, PRKAR2A, PRKCA, PRKCD, PRKCE, PRKCZ, PRKD1, PRKG1, PTEN, PTK2,
PTK2B, PTPN11, PXN, RAF1, RB1, RCAN1, RELA, REM1, RGS4, RPS6, RPS6KA1, RPS6KA2, RPS6KA5, RPS6KB1, RYR2, SCN5A, SDC4, SH3BP5, SHC1, SIK1, SIRPA, SLC8A1, SLC9A1, SLN, SMAD3,
SP1, SRC, SRF, SRI, SSH1, STAT1, STAT3, STAT5A, STK11, STMN1, TAGLN, TCAP, TCF3, TEAD1, TEAD4, TNNI3, TNNT2, TP53, TRPC3, TRPC6, TSC2, TTN, UBTF, VASP, VIM,
YWHAB
